# molybdenum cofactor sulfurtransferase activity

Organism: Sus scrofa
Source: Gene Ontology annotations
Aspect: molecular function
Evidence codes: IBA biological aspect of ancestor; IEA electronic annotation

Catalysis of the reaction: AH2 + L-cysteine + Mo-molybdopterin = A + H2O + L-alanine + thio-Mo-molybdopterin.

Genes annotated directly (1):
- MOCOS (molybdenum cofactor sulfurase): enables, IEA; IBA

Identifier: GO:0008265
Synonyms: Mo-molybdopterin cofactor sulfurase activity; Mo-molybdopterin cofactor sulphurase activity; molybdopterin cofactor sulfurase activity; molybdopterin synthase sulfurylase activity
Parent terms: is a sulfurtransferase activity
